Organism: Gallus gallus
Source: Gene Ontology annotations
Aspect: biological process
Evidence codes: IEA electronic annotation

Genes annotated directly (2):
- A0A8V0XN14: involved in, IEA
- ANO1 (anoctamin 1): involved in, IEA

GO term: trachea development
The process whose specific outcome is the progression of a trachea over time, from its formation to the mature structure. The trachea is the portion of the airway that attaches to the bronchi as it branches.
Identifier: GO:0060438
Parent terms: is a animal organ development; part of respiratory system development
